Organism: Aspergillus nidulans FGSC A4
Source: Gene Ontology annotations
Aspect: molecular function
Evidence codes: IBA biological aspect of ancestor

Genes annotated directly (1):
- ANIA_05801 (putative mitochondrial carrier protein): enables, IBA

GO term: 5'-adenylyl sulfate transmembrane transporter activity
Enables the transfer of 5'-adenylyl sulfate from one side of a membrane to the other.
Identifier: GO:1902557
Parent terms: is a adenine nucleotide transmembrane transporter activity; is a purine ribonucleotide transmembrane transporter activity; is a sulfur compound transmembrane transporter activity
